# PD230933

Organism: Homo sapiens
Source: Probes & Drugs

Targets (7):
- DNMT1 (DNA methyltransferase 1): biochemical pActivity 5.13
- POLB (DNA polymerase beta): biochemical pActivity 4.15
- SKA: biochemical pActivity 5.81
- PLA2G1B (phospholipase A2 group IB): biochemical pActivity 5.33
- ERVW-1 (endogenous retrovirus group W member 1, envelope): biochemical pActivity 4.84
- ATG4B (autophagy related 4B cysteine peptidase): biochemical pActivity 5.15
- GFER (growth factor, augmenter of liver regeneration): biochemical pActivity 5.8
